Organism: Homo sapiens
Source: Harmonizome dataset HMDB Metabolites of Enzymes
Set type: metabolite
Association: protein-metabolite associations by manual literature curation
Measurement: association by literature curation

Genes (34):
- PLB1 (phospholipase B1)
- LIPA (lipase A, lysosomal acid type)
- DGAT1 (diacylglycerol O-acyltransferase 1)
- SLC27A1 (solute carrier family 27 member 1)
- MTTP (microsomal triglyceride transfer protein)
- DGAT2 (diacylglycerol O-acyltransferase 2)
- MOGAT2 (monoacylglycerol O-acyltransferase 2)
- CES1 (carboxylesterase 1)
- CPT2 (carnitine palmitoyltransferase 2)
- CEL (carboxyl ester lipase)
- APOA4 (apolipoprotein A4)
- CPT1A (carnitine palmitoyltransferase 1A)
- PNLIP (pancreatic lipase)
- APOB (apolipoprotein B)
- CD36 (CD36 molecule (CD36 blood group))
- APOA5 (apolipoprotein A5)
- P4HB (prolyl 4-hydroxylase subunit beta)
- LIPG (lipase G, endothelial type)
- PNPLA4 (patatin like domain 4, phospholipase and triacylglycerol lipase)
- PNPLA3 (patatin like domain 3, 1-acylglycerol-3-phosphate O-acyltransferase)
- APOE (apolipoprotein E)
- APOA1 (apolipoprotein A1)
- MOGAT3 (monoacylglycerol O-acyltransferase 3)
- PNLIPRP2 (pancreatic lipase related protein 2 (gene/pseudogene))
- LPL (lipoprotein lipase)
- LIPC (lipase C, hepatic type)
- APOC3 (apolipoprotein C3)
- LIPF (lipase F, gastric type)
- PNLIPRP1 (pancreatic lipase related protein 1)
- MGLL (monoglyceride lipase)
- CPT1B (carnitine palmitoyltransferase 1B)
- LIPE (lipase E, hormone sensitive type)
- MOGAT1 (monoacylglycerol O-acyltransferase 1)
- CETP (cholesteryl ester transfer protein)

Set: TG(18:1(11Z)/22:0/20:3n6)
Link: http://www.hmdb.ca/metabolites/HMDB49186
